Organism: Caenorhabditis elegans
Source: WormEnrichr library GO Biological Process AutoRIF Predicted zscore
Set type: genes predicted for the term from their co-expression with genes already linked to it

Genes (200):
kal-1, cdc-14, set-16, F28E10.1, nhr-46, ags-3, F52G3.1, fmil-1, jip-1, nlr-1, mab-20, K10C3.4, F19C6.2, gex-2, nurf-1, aex-3, T26C12.3, miz-1, F53C3.5, cnt-2, sea-2, epg-7, ddr-2, C17H11.6, sto-1,
rgs-1, ceh-27, sax-3, daf-5, rbg-1, swsn-7, ztf-6, nca-2, sup-37, efn-4, F33E2.5, F46H5.4, lin-59, F25G6.1, tol-1, C16H3.3, hmr-1, trpp-9, daf-1, jnk-1, nhl-3, cgef-1, T09B4.5, snx-27, toe-4,
dpy-21, unc-14, daf-3, B0250.12, T28B11.1, ceh-44, F10E7.9, ncx-3, syd-2, pbrm-1, cbp-1, syd-9, atf-7, lron-11, mig-10, Y73F8A.5, tbc-8, hmp-1, F26F12.3, cpna-5, C29H12.6, osm-1, rbf-1, M01B2.10, ksr-1,
scpl-3, spat-3, chd-7, M03C11.1, rgs-5, wdfy-3, bug-1, sma-9, ZK1307.7, wnk-1, coh-1, C05E11.3, din-1, unc-2, grk-1, zag-1, eya-1, gid-1, F38B7.3, dpy-27, mapk-15, pac-1, cam-1, magi-1, tam-1,
hmg-1.2, pis-1, myrf-2, kvs-2, fbxc-51, xpo-1, nhr-4, lin-66, vab-1, ldb-1, mig-38, C34F6.9, sdn-1, Y43F8C.3, let-418, afd-1, zfp-1, fbxc-40, lrch-1, R10F2.5, Y43F8B.2, ten-1, pkn-1, sur-2, F33G12.6,
ebax-1, unc-26, mbk-2, T04C9.1, gogo-1, pmk-2, egl-27, soem-1, tbx-2, daf-19, pha-4, let-526, plx-2, Y54G2A.26, vab-3, unc-73, atf-6, syd-1, bet-1, gei-8, W05H9.2, nhr-20, spc-1, lsy-12, sop-2,
F20C5.6, scd-1, toca-1, nsy-1, ncam-1, K09F5.6, gpr-158, F57A8.1, olrn-1, mtm-3, trk-1, pmk-3, B0228.6, M02E1.1, cls-3, ogt-1, dsh-1, sor-1, baz-2, epc-1, pqn-41, alr-1, egl-30, nrx-1, lgl-1,
W03G11.4, osm-3, Y39G10AR.11, arrd-4, dgk-3, ptp-3, pxd-1, skr-21, lst-6, ser-3, dct-1, let-19, madd-2, dip-2, glc-3, flcn-1, R04E5.8, hst-3.2, ceh-6, gei-4, rpi-2, hpk-1, Y106G6G.2, anoh-2, ztf-18

Gene set: protein import into nucleus (GO:0006606)
